Organism: Mus musculus
Source: Gene Ontology annotations
Aspect: molecular function
Evidence codes: ISO sequence orthology

Genes annotated directly (1):
- Cep104 (centrosomal protein 104): enables, ISO

GO term: thienylcyclohexylpiperidine binding
Binding to thienylcyclohexylpiperidine.
Identifier: GO:0016596
Parent terms: is a sulfur compound binding
